Organism: Arabidopsis thaliana
Source: Gene Ontology annotations
Aspect: biological process
Evidence codes: IDA direct assay; IEA electronic annotation

Genes annotated directly (4):
- BOU: acts upstream of or within, IDA PMID:12631327
- DIC2 (dicarboxylate carrier 2): acts upstream of or within, IDA PMID:18039180 | involved in, IEA
- DIC3 (dicarboxylate carrier 3): acts upstream of or within, IDA PMID:18039180 | involved in, IEA
- UCP5 (uncoupling protein 5): acts upstream of or within, IDA PMID:18039180 | involved in, IEA

Further genes annotated to more specific terms (57):
- AR192 (Co-chaperone GrpE family protein)
- AT1G18320
- AT1G50400 (Eukaryotic porin family protein)
- AT1G68730 (Zim17-type zinc finger protein)
- AT2G35795 (Chaperone DnaJ-domain superfamily protein)
- AT2G36540 (Haloacid dehalogenase-like hydrolase (HAD) superfamily protein)
- AT2G46320
- AT3G07910 (reactive oxygen species modulator-like protein)
- AT3G09700 (Chaperone DnaJ-domain superfamily protein)
- AT3G25120
- AT3G29760 (Haloacid dehalogenase-like hydrolase (HAD) superfamily protein)
- AT3G49560
- AT4G05590 (pyruvate carrier-like protein)
- AT4G14695 (Uncharacterized protein family (UPF0041))
- AT4G22310 (Uncharacterized protein family (UPF0041))
- AT4G26190 (Haloacid dehalogenase-like hydrolase (HAD) superfamily protein)
- AT4G26670
- AT5G03030 (Chaperone DnaJ-domain superfamily protein)
- AT5G20090 (Uncharacterized protein family (UPF0041))
- AT5G24650
- AT5G27280 (Zim17-type zinc finger protein)
- AT5G41685
- AT5G55510
- AT5G61880 (Protein Transporter, Pam16)
- ATOEP16-4
- MBAC1
- MEE67
- MGE1 (Co-chaperone GrpE family protein)
- MIA40 (Cox19-like CHCH family protein)
- MTM1
- OEP16-3
- OXA1 (inner membrane OXA1-like protein)
- OXA1L (inner membrane protein OXA1-like protein)
- PUMP1
- SD3 (import inner membrane translocase subunit)
- TIM10 (Tim10/DDP family zinc finger protein)
- TIM13
- TIM17-1 (translocase inner membrane subunit 17-1)
- TIM17-2 (translocase inner membrane subunit 17-2)
- TIM17-3 (translocase inner membrane subunit 17-3)
- TIM23-1
- TIM23-2 (translocase inner membrane subunit 23-2)
- TIM23-3 (translocase inner membrane subunit 23-3)
- TIM44-1 (translocase inner membrane subunit 44-1)
- TIM44-2 (translocase inner membrane subunit 44-2)
- TIM50 (Haloacid dehalogenase-like hydrolase (HAD) superfamily protein)
- TOC64-V (translocon at the outer membrane of chloroplasts 64-V)
- TOM40
- TOM7-2 (translocase of outer membrane 7 kDa subunit 2)
- TXR1 (Protein Transporter, Pam16)
- UCP2 (uncoupling protein 2)
- VDAC1 (voltage dependent anion channel 1)
- VDAC2 (voltage dependent anion channel 2)
- VDAC3 (voltage dependent anion channel 3)
- VDAC4 (voltage dependent anion channel 4)
- VDAC5 (voltage dependent anion channel 5)
- ZR3 (Zim17-type zinc finger protein)

GO term: mitochondrial transport
Transport of substances into, out of or within a mitochondrion.
Identifier: GO:0006839
Parent terms: is a intracellular transport
Child terms with annotated genes: mitochondrial transmembrane transport (44); mitochondrial protein import pathway (43)
